Organism: Mus musculus
Source: Gene Ontology annotations
Aspect: molecular function
Evidence codes: IBA biological aspect of ancestor; IDA direct assay; IEA electronic annotation; ISO sequence orthology; ISS sequence or structural similarity

Genes annotated directly (7):
- Slc22a5 (solute carrier family 22 (organic cation transporter), member 5): enables, IDA PMID:11010964; IBA; ISO; IEA
- Slc22a21 (solute carrier family 22 (organic cation transporter), member 21): enables, IBA; ISO
- Slc22a2 (solute carrier family 22 (organic cation transporter), member 2): enables, ISS; ISO; IEA
- Slc22a4 (solute carrier family 22 (organic cation transporter), member 4): enables, IBA; ISO; IEA
- Slc22a1 (solute carrier family 22 (organic cation transporter), member 1): enables, IDA PMID:35469921; ISO; IEA
- Slc22a8 (solute carrier family 22 (organic anion transporter), member 8): enables, ISO
- Slc22a3 (solute carrier family 22 (organic cation transporter), member 3): enables, IDA PMID:10966924; ISO; IEA

Further genes annotated to more specific terms (11):
- Slc16a9 (solute carrier family 16 (monocarboxylic acid transporters), member 9)
- Slc22a15 (solute carrier family 22 (organic anion/cation transporter), member 15)
- Slc22a16 (solute carrier family 22 (organic cation transporter), member 16)
- Slc25a19 (solute carrier family 25 (mitochondrial thiamine pyrophosphate carrier), member 19)
- Slc25a20 (solute carrier family 25 (mitochondrial carnitine/acylcarnitine translocase), member 20)
- Slc25a29 (solute carrier family 25 (mitochondrial carrier, palmitoylcarnitine transporter), member 29)
- Slc44a4 (solute carrier family 44, member 4)
- Slc6a12 (solute carrier family 6 (neurotransmitter transporter, betaine/GABA), member 12)
- Slc6a14 (solute carrier family 6 (neurotransmitter transporter), member 14)
- Slc6a20a (solute carrier family 6 (neurotransmitter transporter), member 20A)
- Slc6a20b (solute carrier family 6 (neurotransmitter transporter), member 20B)

GO term: quaternary ammonium group transmembrane transporter activity
Enables the transfer of quaternary ammonium groups from one side of a membrane to the other. Quaternary ammonium groups are any compound that can be regarded as derived from ammonium hydroxide or an ammonium salt by replacement of all four hydrogen atoms of the NH4+ ion by organic groups.
Identifier: GO:0015651
Synonyms: quaternary amine transmembrane transporter activity; quaternary ammonium compound transporter activity
Parent terms: is a transmembrane transporter activity
Child terms with annotated genes: amino-acid betaine transmembrane transporter activity (7); carnitine transmembrane transporter activity (8); O-acyl-L-carnitine transmembrane transporter activity (2); thiamine pyrophosphate transmembrane transporter activity (2)
